Cell type: Lymphocyte lineage, Lung
Species: Mus musculus
Database: CellMarker 2.0
Papers: Generation of Pulmonary Endothelial Progenitor Cells for Cell-based Therapy Using Interspecies Mouse-Rat Chimeras. American journal of respiratory and critical care medicine 2021 (PMID 33705684)
Tissue: Lung
Condition: normal

Marker genes (2):
- Pdpn (podoplanin): experiment (PMID 33705684)
- Prox1 (prospero homeobox 1): experiment (PMID 33705684)
